# ZNF532

Organism: Homo sapiens
Source: miEAA, TransmiR Transcription factors precursor

microRNAs (1):
hsa-mir-4745
